C1orf74 (Homo sapiens): relations recorded in curated interaction databases

C1orf74 interacts with ABCB6 (BioGRID) [PMID 33961781]; C22orf23 (IntAct/BioGRID) [PMID 32296183]; DAAM1 (BioGRID) [PMID 33961781]; FAS (BioGRID) [PMID 33961781]; HCK (BioGRID) [PMID 33961781]; IGFBP6 (IntAct/BioGRID) [PMID 32296183]; MBD3L1 (IntAct/BioGRID) [PMID 32296183]; MFSD4B (BioGRID) [PMID 33961781]; REL (IntAct/BioGRID) [PMID 32296183]; SCCPDH (BioGRID) [PMID 33961781]; TEKT1 (IntAct/BioGRID) [PMID 32296183]; WWTR1 (IntAct/BioGRID) [PMID 32296183]; YTHDC1 (BioGRID) [PMID 34048709].